Relations of Homo sapiens ZHX2 in curated interaction databases, through Pathway Commons

ZHX2 interacts with ABITRAM (IntAct/BioGRID) [PMID 28514442, 33961781]; AIFM1 (IntAct/BioGRID) [PMID 30021884]; APP (BioGRID) [PMID 21832049]; ATXN1 (IntAct/BioGRID/HPRD) [PMID 16713569]; BRD4 (BioGRID) [PMID 35987950]; CSNK2B (BioGRID) [PMID 35271311]; DHRS2 (IntAct/BioGRID) [PMID 21988832]; DOCK5 (IntAct/BioGRID) [PMID 28514442, 33961781]; ELF1 (IntAct/BioGRID) [PMID 35140242]; ELF2 (IntAct/BioGRID) [PMID 35140242]; ELF4 (IntAct/BioGRID) [PMID 35140242]; ELK3 (IntAct/BioGRID) [PMID 35140242]; ESR1 (IntAct/BioGRID) [PMID 31527615]; ESR2 (BioGRID) [PMID 29509190]; FEV (IntAct/BioGRID) [PMID 35140242]; HDAC1 (BioGRID) [PMID 35271311]; HDAC2 (BioGRID) [PMID 35271311]; HNF4A (IntAct/BioGRID) [PMID 35140242]; HNRNPL (BioGRID) [PMID 28611215]; HRAS (BioGRID) [PMID 11205744, 15824104, 17533377]; IKZF1 (HPRD) [PMID 14659886]; IRF9 (HPRD) [PMID 12741956]; JOSD2 (BioGRID) [PMID 36037364]; KLF12 (IntAct/BioGRID) [PMID 35140242]; KLF16 (IntAct/BioGRID) [PMID 35140242].
ZHX2 interacts with KLF3 (IntAct/BioGRID) [PMID 35140242]; KLF5 (IntAct/BioGRID) [PMID 35140242]; KLF8 (IntAct/BioGRID) [PMID 35140242]; LAT (IntAct/BioGRID) [PMID 21988832]; LHX2 (IntAct/BioGRID) [PMID 35140242]; LHX3 (IntAct/BioGRID) [PMID 35140242]; LHX4 (IntAct/BioGRID) [PMID 35140242]; MAGEA9 (BioGRID) [PMID 33961781]; MAGEA9B (BioGRID) [PMID 33961781]; MTHFD2L (BioGRID) [PMID 33961781]; NAGPA (IntAct/BioGRID) [PMID 21988832]; NFIX (IntAct/BioGRID) [PMID 35140242]; NFKB1 (BioGRID) [PMID 30026228]; NFKB2 (BioGRID) [PMID 30026228]; NFYA (IntAct/HPRD) [PMID 12741956]; NUP43 (BioGRID) [PMID 37689310]; PARP2 (IntAct) [PMID 21812934]; PAX2 (IntAct/BioGRID) [PMID 35140242]; PAX6 (IntAct/BioGRID) [PMID 35140242]; PAX9 (IntAct/BioGRID) [PMID 35140242]; PML (BioGRID) [PMID 34795231]; RBBP4 (BioGRID) [PMID 35271311, 37689310]; RBBP7 (BioGRID) [PMID 37689310]; RELA (BioGRID) [PMID 30026228]; RELB (BioGRID) [PMID 30026228].
ZHX2 interacts with RRAS (BioGRID) [PMID 19805522]; SNRNP40 (BioGRID) [PMID 37689310]; SOX15 (IntAct/BioGRID) [PMID 35140242]; SOX5 (IntAct/BioGRID) [PMID 35140242]; SOX6 (IntAct/BioGRID) [PMID 35140242]; SRF (IntAct) [PMID 35016035]; TEAD1 (IntAct/BioGRID) [PMID 35140242]; TFF2 (IntAct) [PMID 32814053]; TP53BP1 (IntAct/BioGRID) [PMID 29656893]; USP13 (BioGRID) [PMID 36037364]; USP38 (BioGRID) [PMID 36037364]; USP49 (BioGRID) [PMID 36037364]; USP50 (BioGRID) [PMID 36037364]; VHL (BioGRID) [PMID 30026228, 36037364]; VIRMA (BioGRID) [PMID 29507755]; VRTN (BioGRID) [PMID 33961781]; YWHAQ (BioGRID) [PMID 9092538]; YWHAZ (BioGRID) [PMID 16968750]; YY1 (IntAct/BioGRID) [PMID 35140242]; ZHX1 (IntAct/BioGRID) [PMID 12741956, 26496610]; ZHX3 (BIND/BioGRID) [PMID 14659886].